Organism: Dictyostelium discoideum
Source: Gene Ontology annotations
Aspect: biological process
Evidence codes: IBA biological aspect of ancestor; IEA electronic annotation; ISS sequence or structural similarity

Genes annotated directly (1):
- DDB_G0285063 (hypothetical protein): acts upstream of or within, ISS

Genes annotated directly: involved in, IEA (4):
culC DDB_G0268546 DDB_G0281657 ube3a

Genes annotated directly: involved in, IBA (26):
DDB_G0271726, DDB_G0278075, DDB_G0280091, DDB_G0280347, DDB_G0281183, DDB_G0281369, DDB_G0281833, DDB_G0281929, DDB_G0282947, DDB_G0286511, DDB_G0287171, DDB_G0287221, DDB_G0288345, DDB_G0288381, DDB_G0288697, DDB_G0290547, DDB_G0291199, DDB_G0291612, DDB_G0294380, ercc8, pex4, rad6, ubcB, ube2c, ube2s,
ube2w

Further genes annotated to more specific terms (10):
- anapc5 (anaphase promoting complex subunit 5)
- DDB_G0272202 (C2H2-type zinc finger-containing protein)
- anapc4 (anaphase promoting complex subunit 4)
- prp19 (WD40 repeat-containing protein)
- anapc2 (anaphase promoting complex subunit 2)
- ube2n (hypothetical protein)
- cdc26 (subunit of anaphase promoting complex)
- anapc1 (anaphase promoting complex subunit 1)
- ube2v (hypothetical protein)
- DDB_G0278049 (hypothetical protein)

GO term: protein polyubiquitination
Addition of multiple ubiquitin groups to a protein, forming a ubiquitin chain.
Identifier: GO:0000209
Synonyms: protein polyubiquitinylation; protein polyubiquitylation
Parent terms: is a protein ubiquitination
Child terms with annotated genes: protein K63-linked ubiquitination (3); protein K48-linked ubiquitination (1); protein K11-linked ubiquitination (6)
